microRNA set: glutathione metabolic process (GO:0006749)
Species: Homo sapiens
Database: miEAA, GO Annotations indirect mature

microRNAs (293):
hsa-let-7b-5p hsa-miR-1-3p hsa-miR-10a-5p hsa-miR-10b-5p hsa-miR-1184 hsa-miR-1205 hsa-miR-122-5p hsa-miR-1226-3p hsa-miR-1227-3p hsa-miR-1228-3p hsa-miR-124-3p hsa-miR-1245b-5p hsa-miR-1266-5p hsa-miR-1275 hsa-miR-1277-5p hsa-miR-1281 hsa-miR-129-5p hsa-miR-1297 hsa-miR-1302 hsa-miR-1304-3p hsa-miR-1306-5p hsa-miR-1307-3p hsa-miR-133a-3p hsa-miR-133b hsa-miR-1343-3p
hsa-miR-143-5p hsa-miR-150-5p hsa-miR-152-5p hsa-miR-1587 hsa-miR-16-5p hsa-miR-17-3p hsa-miR-181a-5p hsa-miR-182-3p hsa-miR-1827 hsa-miR-183-5p hsa-miR-185-5p hsa-miR-190a-3p hsa-miR-1910-3p hsa-miR-1911-3p hsa-miR-193b-5p hsa-miR-196a-5p hsa-miR-197-3p hsa-miR-1972 hsa-miR-1976 hsa-miR-203a-3p hsa-miR-2053 hsa-miR-206 hsa-miR-20b-3p hsa-miR-2114-5p hsa-miR-214-3p
hsa-miR-214-5p hsa-miR-218-2-3p hsa-miR-223-5p hsa-miR-2276-3p hsa-miR-2355-5p hsa-miR-23a-5p hsa-miR-23b-5p hsa-miR-24-3p hsa-miR-2467-3p hsa-miR-26a-5p hsa-miR-26b-5p hsa-miR-297 hsa-miR-30a-3p hsa-miR-30d-3p hsa-miR-30d-5p hsa-miR-30e-3p hsa-miR-3135a hsa-miR-3142 hsa-miR-3147 hsa-miR-3149 hsa-miR-3157-5p hsa-miR-3158-5p hsa-miR-3160-3p hsa-miR-3163 hsa-miR-3170
hsa-miR-3174 hsa-miR-3190-5p hsa-miR-320a-3p hsa-miR-329-3p hsa-miR-329-5p hsa-miR-335-5p hsa-miR-342-5p hsa-miR-3612 hsa-miR-362-3p hsa-miR-3620-3p hsa-miR-3620-5p hsa-miR-3662 hsa-miR-3664-3p hsa-miR-3667-3p hsa-miR-367-5p hsa-miR-3678-3p hsa-miR-3679-3p hsa-miR-3680-3p hsa-miR-371a-5p hsa-miR-371b-5p hsa-miR-373-5p hsa-miR-377-3p hsa-miR-377-5p hsa-miR-378a-3p hsa-miR-383-3p
hsa-miR-3925-3p hsa-miR-3926 hsa-miR-410-3p hsa-miR-4252 hsa-miR-4257 hsa-miR-4259 hsa-miR-4260 hsa-miR-4279 hsa-miR-4282 hsa-miR-4283 hsa-miR-4284 hsa-miR-4291 hsa-miR-4298 hsa-miR-431-5p hsa-miR-4310 hsa-miR-433-5p hsa-miR-4421 hsa-miR-4423-5p hsa-miR-4433a-3p hsa-miR-4437 hsa-miR-4438 hsa-miR-4446-5p hsa-miR-4464 hsa-miR-4465 hsa-miR-4485-5p
hsa-miR-4487 hsa-miR-450a-2-3p hsa-miR-450b-5p hsa-miR-4518 hsa-miR-4537 hsa-miR-455-3p hsa-miR-4638-5p hsa-miR-4648 hsa-miR-4665-5p hsa-miR-4670-3p hsa-miR-4674 hsa-miR-4685-5p hsa-miR-4691-3p hsa-miR-4695-3p hsa-miR-4695-5p hsa-miR-4698 hsa-miR-4710 hsa-miR-4712-3p hsa-miR-4714-3p hsa-miR-4717-5p hsa-miR-4722-3p hsa-miR-4732-3p hsa-miR-4733-3p hsa-miR-4735-5p hsa-miR-4748
hsa-miR-4753-5p hsa-miR-4768-3p hsa-miR-4772-3p hsa-miR-4774-3p hsa-miR-4775 hsa-miR-4777-3p hsa-miR-485-5p hsa-miR-4999-5p hsa-miR-5001-3p hsa-miR-5011-5p hsa-miR-504-3p hsa-miR-505-5p hsa-miR-507 hsa-miR-511-3p hsa-miR-513a-3p hsa-miR-5189-3p hsa-miR-532-5p hsa-miR-541-3p hsa-miR-544a hsa-miR-548aa hsa-miR-548ae-3p hsa-miR-548ah-3p hsa-miR-548aj-3p hsa-miR-548am-3p hsa-miR-548ap-3p
hsa-miR-548aq-3p hsa-miR-548as-3p hsa-miR-548at-3p hsa-miR-548ay-3p hsa-miR-548c-3p hsa-miR-548j-3p hsa-miR-548s hsa-miR-548t-3p hsa-miR-548x-3p hsa-miR-557 hsa-miR-5571-5p hsa-miR-5572 hsa-miR-558 hsa-miR-5582-3p hsa-miR-5588-3p hsa-miR-564 hsa-miR-567 hsa-miR-569 hsa-miR-5690 hsa-miR-5692a hsa-miR-5692b hsa-miR-5692c hsa-miR-5693 hsa-miR-5697 hsa-miR-5698
hsa-miR-570-3p hsa-miR-571 hsa-miR-578 hsa-miR-590-3p hsa-miR-597-3p hsa-miR-6078 hsa-miR-6083 hsa-miR-6086 hsa-miR-616-5p hsa-miR-627-3p hsa-miR-634 hsa-miR-640 hsa-miR-6499-3p hsa-miR-650 hsa-miR-6501-5p hsa-miR-6503-3p hsa-miR-6511a-5p hsa-miR-6511b-5p hsa-miR-6516-5p hsa-miR-654-5p hsa-miR-660-3p hsa-miR-665 hsa-miR-6727-3p hsa-miR-6734-3p hsa-miR-6736-3p
hsa-miR-6741-3p hsa-miR-6742-3p hsa-miR-6747-3p hsa-miR-6751-5p hsa-miR-6752-5p hsa-miR-6769a-5p hsa-miR-6769b-5p hsa-miR-6772-3p hsa-miR-6778-3p hsa-miR-6783-3p hsa-miR-6787-3p hsa-miR-6789-3p hsa-miR-6790-3p hsa-miR-6791-3p hsa-miR-6793-3p hsa-miR-6796-3p hsa-miR-6798-5p hsa-miR-6802-3p hsa-miR-6803-5p hsa-miR-6805-5p hsa-miR-6811-5p hsa-miR-6819-3p hsa-miR-6821-3p hsa-miR-6829-3p hsa-miR-6832-5p
hsa-miR-6835-5p hsa-miR-6836-3p hsa-miR-6837-5p hsa-miR-6840-3p hsa-miR-6842-5p hsa-miR-6846-5p hsa-miR-6847-3p hsa-miR-6848-5p hsa-miR-6852-5p hsa-miR-6855-5p hsa-miR-6865-3p hsa-miR-6867-5p hsa-miR-6869-5p hsa-miR-6872-3p hsa-miR-6877-3p hsa-miR-6884-5p hsa-miR-6890-3p hsa-miR-6890-5p hsa-miR-7106-3p hsa-miR-7109-5p hsa-miR-7110-5p hsa-miR-7113-5p hsa-miR-7151-3p hsa-miR-7157-5p hsa-miR-744-3p
hsa-miR-744-5p hsa-miR-766-3p hsa-miR-7855-5p hsa-miR-7977 hsa-miR-8057 hsa-miR-8060 hsa-miR-8063 hsa-miR-8064 hsa-miR-8069 hsa-miR-8089 hsa-miR-8485 hsa-miR-92a-2-5p hsa-miR-92a-3p hsa-miR-92b-3p hsa-miR-939-3p hsa-miR-98-5p hsa-miR-99a-3p hsa-miR-99b-3p
